Organism: Homo sapiens
Source: Human Phenotype Ontology gene annotations

Genes with this phenotype in their diseases (2):
- KCNQ2 (potassium voltage-gated channel subfamily Q member 2): Self-limited neonatal epilepsy (ORPHA:1949, frequent)
- KCNQ3 (potassium voltage-gated channel subfamily Q member 3): Self-limited neonatal epilepsy (ORPHA:1949, frequent)

Phenotype: Circumoral cyanosis
Persistent blue color of the skin that surrounds the mouth.
Identifier: HP:0032556
Synonyms: Bluish around mouth
Parent terms: is a Facial cyanosis
